Organism: Homo sapiens
Source: ChEA3 tissue library, other lower GI
Content: genes co-expressed with the factor in samples of this tissue

Co-expressed genes (300):
HLA-DPA1, SIRPG, TMC8, ARHGAP9, RASAL3, CORO1A, HCLS1, CD74, PTPRCAP, C1QC, CD3E, RASSF5, TTC24, IGKV4-1, IL10RA, UBASH3A, IRF8, ARHGAP30, HLA-DRB1, CARMIL2, LTA, C1QB, HLA-F, IGHV3-11, ARHGDIB,
HLA-DRA, MS4A6A, IL2RG, HLA-DOA, PARVG, PPP1R16B, JAML, IGHV1OR15-1, RP11-294C11.4, ZAP70, PLCB2, CXCR2P1, TBC1D10C, DEF6, ARHGAP4, CTSS, CCL24, CD5, HLA-DQB1, IKZF1, CLEC10A, HCG4P11, NCF4, CD247, RNASE6,
C1QA, TRBC1, TRAV1-2, HLA-DPB1, TRBV6-6, CSF1R, LAPTM5, FAM30C, TRAF3IP3, GFI1, OR2I1, FGD2, CD2, CTLA4, RAC2, SLAMF7, LTB, TBX21, TRAV8-6, IL18, PARP12, TRAV2, IGLV3-19, TAGAP, ITGB7,
RP11-1094M14.8, FUT3, TRAF1, FGD3, CD79A, APOBR, PAX5, CH507-42P11.8, GIMAP6, ADGRG5, FCER2, GATA3, RNF19B, TRAV8-2, TLDC2, IGLV1-51, IGLC3, TRAV29DV5, CH17-60O17.5, IGLV2-23, IGHV4-4, CASP1, IGHD, MPEG1, TRBC2,
IGLC7, PTCRA, CD244, CD1D, WDFY4, TRAV12-1, RGS1, GCH1, IGHG1, TMEM176B, CTSZ, TRBV6-2, TRBV10-3, IL17REL, AC233755.2, IGLL5, PLAC8, CD53, PRKCB, IGKV3-15, GIMAP4, HLA-DRB4, BHLHE40, STAB1, CEBPE,
IGHV1OR16-1, IL16, MXD1, AOAH, DOK2, GPR31, SLCO2B1, CIITA, GSDMB, SYK, SDHD, CCL11, GIMAP8, IGLV3-10, MYEOV, IGLC2, EVI2B, ADH1B, UBA7, SLAMF8, SERPINB1, LCK, PRKCH, FUCA1, PLEK2,
DEFA1B, INPP5D, SPI1, SUSD6, IGHV1-69, IGHA1, RALB, ETS2, P2RX5, ADORA3, IGLV1-40, CD69, FCHO1, HLA-B, BIN2, ARHGAP27, IGKV1-37, IGHV2-5, IGHV1-24, IGKV1D-43, IGKV1-12, GIMAP1-GIMAP5, TRAV6, SLC25A5, CXCL9,
DENND1C, IGKV1D-39, XXBAC-BPG116M5.17, CKMT1A, IGHV2-70, IL7R, ITGB2, VDR, IGLV7-46, SLC37A1, CD19, RALGDS, IGKV1-5, ACOT7, PTK2B, GIMAP5, SASH3, IGKV2D-29, ZNF511-PRAP1, TRAV27, SEL1L3, IGKV1-39, GLUD1, DCANP1, P2RY13,
IGKV1OR9-1, BNIP5, CPNE5, CCL21, CD8A, ARHGAP25, IGKV1-17, SLCO2A1, TRBV6-5, TNFSF8, TRGV10, PIM2, HKDC1, TYMP, TRBV5-6, CD163L1, HLA-DRB5, MS4A4A, TRDV1, TRBV19, MCL1, MS4A1, PTPRC, GBP3, RP11-598P20.5,
PTGER4, CMKLR1, CD300A, IGHV1-69-2, IGHV4-31, ANO9, CYTIP, NCKAP1L, UBD, RPL7AP64, STAT1, TRGC2, CHMP4B, IGKV2D-30, AQP1, GRAP2, TYRP1, HLA-C, CR2, SLC23A1, FPR3, SBDS, CYP27A1, ITGB4, SEPHS2,
ENGASE, IGHV1-3, TMCC3, TRAV8-1, LCP2, IGKV3-20, UQCRFS1, ENTHD1, NPNT, IGLV2-8, TREML1, IGKV1-16, IGHV3-23, IGHA2, C12orf42, FERMT3, ARHGEF1, FUT7, IGLV9-49, TRBV3-1, TRIM14, TRAV21, ANKRD20A9P, AMY2A, VSIR,
ARRB2, IGHV3-33, VCAM1, ADGRF5, REG3A, KHK, GRK2, ARPC5, BTN3A1, IGLV2-28, CFB, FYB1, OPTN, AKR1C4, CYRIB, IRF5, IGLV3-1, IGKV3-11, IFNLR1, C11orf21, EFHD2, ARPC2, TIGIT, CEBPG, CYTH1

Transcription factor: RUNX3 (RUNX family transcription factor 3)
